phosphatidylinositol kinase activity (GO:0052742)
Caenorhabditis elegans, WormEnrichr library GO Molecular Function AutoRIF Predicted zscore

Set type: genes predicted for the term from their co-expression with genes already linked to it

Genes (200):
abts-3 aex-3 amt-3 anoh-2 apa-2 arcp-1 bug-1 C34F6.10 camt-1 cca-1 cdh-1 cdka-1 cest-19 cfi-1 cha-1 che-3 ckr-2 cla-1 clh-2 cls-3 cpna-5 daf-1 daf-3 daf-4 daf-5
daf-8 dep-1 dgk-1 dgk-3 dgk-5 DH11.5 dip-2 dmsr-8 dop-2 dop-5 dpy-21 dyn-1 eat-4 egl-10 egl-19 egl-2 egl-8 exp-2 F10E7.9 F21D12.3 F26F12.3 F28C1.3 F28E10.1 F32B5.7 F39C12.1
F46H5.4 F54C8.6 F54G2.1 fln-2 fmil-1 frm-1 frm-3 frm-8 gap-1 gar-2 gbb-1 gcy-22 gei-8 gfrl-1 glc-3 gpa-7 gpcp-1 grk-1 grk-2 H10E21.5 hda-4 hif-1 ida-1 ilcr-1 inx-1
ist-1 jac-1 jip-1 jnk-1 jph-1 K05F1.6 K09F5.6 kcc-2 kcnl-3 klp-4 kvs-3 let-526 lfi-1 lgc-39 lin-14 lin-59 lrk-1 lrp-2 M02E1.1 madd-2 magi-1 marc-5 max-1 mca-3 mec-1
mfsd-6 mgl-2 mgl-3 mig-38 mig-39 miz-1 mpz-1 myrf-2 nca-2 ncx-4 nep-11 nep-26 nhl-3 nhr-1 nhr-88 nlg-1 nlr-1 nrx-1 nsy-1 ogt-1 olrn-1 pac-1 pde-1 pde-3 pde-4
pdfr-1 pef-1 pitp-1 pkc-1 plc-1 plx-1 plx-2 ptl-1 ptp-1 ptp-3 qui-1 R04E5.8 rbc-1 rbf-1 rgs-6 rhgf-1 rimb-1 rpm-1 rpy-1 sad-1 sax-7 seb-3 sipa-1 slo-1 sma-9
spc-1 syd-1 syg-1 T04C9.1 T12A7.2 T23F2.2 tag-180 tax-6 tbc-8 ten-1 tmc-1 tol-1 tom-1 tpa-1 trk-1 trp-2 tub-2 twk-2 twk-39 unc-10 unc-103 unc-104 unc-13 unc-14 unc-16
unc-18 unc-2 unc-26 unc-31 unc-33 unc-36 unc-41 unc-44 unc-51 unc-53 unc-7 unc-70 unc-73 unc-79 unc-80 unc-9 wdfy-3 Y39G10AR.11 Y43F8C.3 Y54G2A.26 Y64G10A.7 zag-1 zfh-2 zfp-1 zoo-1
